microRNA set: RADIL
Species: Homo sapiens
Database: miEAA, miRTarBase mature

microRNAs (10):
hsa-miR-192-5p, hsa-miR-215-5p, hsa-miR-3925-3p, hsa-miR-4632-3p, hsa-miR-615-3p, hsa-miR-6512-3p, hsa-miR-6720-5p, hsa-miR-6746-3p, hsa-miR-6849-3p, hsa-miR-766-3p
